# EEF2 K562

Organism: Homo sapiens
Source: ENCODE eCLIP, as collected in the RBP Gene Set Collection v1.0
Content: genes whose RNA carries reproducible eCLIP peaks of the protein in the named cell line

Bound RNAs (85):
SCAF1, LENG8, ERCC1, DIP2C, MORF4L1, KCTD2, ARAP1, RNA5SP508, LINC01766, CTC1, RNA5SP48, B4GAT1-DT, RYR2, NKX2-3, MIR451A, PPP1R12C, FAM234B, LRP8, SLCO5A1, DEAF1, PID1, ZNF536, RPS6, RNA5SP191, NSD2,
ODC1, LUC7L2, PDE3A, RNA5SP450, VAPA, NKX3-2, RORB, HFM1, SEC14L1, VEGFA, CUX1, RNA5SP141, FOS, AAMDC, RPL23A, CHSY3, HNRNPD, SCARNA16, RNA5SP150, DHFR, POLG-DT, CDK5R2, AIM2, BICRA, MATR3,
DMWD, IFT43, SNHG4, H2BC5, SNHG20, LIMD1-AS1, RNA5-8SP6, EEF2, FMC1, ANKS1B, CACNA2D4, SYCP2L, RNA5SP145, RNA5SP216, CANX, RNA5SP429, SNORA74A, RNA5SP267, MED12L, KCNQ3, RNA5SP229, ZFC3H1, GCNT1, RNA5SP366, RNA5SP298,
ZNF767P, DENND2B, CKB, CCDC40, SNORA4, CDH1, BBS9, COL18A1, EIF4A2, KIAA1217
